Disease: Yellow Fever
Species: Homo sapiens
Database: DisGeNET, all sources
UMLS: C0043395
Class: Disease or Syndrome

Score below 0.1, mostly text-mined (28):
- ERVK-6 (endogenous retrovirus group K member 6, envelope)
- ERVK-32 (endogenous retrovirus group K member 32, envelope)
- CRP (C-reactive protein)
- DDOST (dolichyl-diphosphooligosaccharide--protein glycosyltransferase non-catalytic subunit)
- F10 (coagulation factor X)
- FCGR3A (Fc gamma receptor IIIa)
- FCGR3B (Fc gamma receptor IIIb)
- GLS (glutaminase)
- GPT (glutamic--pyruvic transaminase)
- GYPC (glycophorin C (Gerbich blood group))
- IFNAR1 (interferon alpha and beta receptor subunit 1)
- IFNG (interferon gamma)
- IL1RN (interleukin 1 receptor antagonist)
- IL6 (interleukin 6)
- IL10 (interleukin 10)
- MRC1 (mannose receptor C-type 1)
- MAP2K1 (mitogen-activated protein kinase kinase 1)
- RAF1 (Raf-1 proto-oncogene, serine/threonine kinase)
- RPL19 (ribosomal protein L19)
- TFPI (tissue factor pathway inhibitor)
- TRPA1 (transient receptor potential cation channel subfamily A member 1)
- AMACR (alpha-methylacyl-CoA racemase)
- BACE1 (beta-secretase 1)
- TRAV12-2 (T cell receptor alpha variable 12-2)
- EMC3 (ER membrane protein complex subunit 3)
- CYP20A1 (cytochrome P450 family 20 subfamily A member 1)
- TRIM56 (tripartite motif containing 56)
- PARTICL (promoter of MAT2A antisense radiation-induced circulating long non-coding RNA)
